Organism: Homo sapiens
Source: Harmonizome dataset GeneRIF Biological Term Annotations
Set type: biological term
Association: gene-biological term associations from literature-supported statements describing functions of genes
Measurement: association by literature curation

Genes (578):
GNLY, MSH6, FANCA, LDLR, SLC40A1, MAPK3, SMPD2, NOX1, NCAM1, VDAC3, ARSA, TTC19, DCLRE1C, VKORC1, PTBP1, SPRY2, QSOX1, RBBP5, TERF2, CELSR1, DMC1, MAG, PTGS2, CAPN3, PARP1,
PRKDC, EYA1, CD1D, ID1, PRC1, TNFRSF1B, KLRK1, GNPTAB, FTH1, FGF19, RNU4ATAC, FLT4, RPS24, CYP26A1, EPHB6, SLC39A4, ELAC2, NEU2, VEGFD, GPIHBP1, RYR2, F3, TPMT, BMP2, ZNF365,
POLG, DDR2, UGT1A1, SCRIB, KCNQ1, STAT5B, FANCD2, PRKCD, CACNB4, CFH, GYS1, RAD18, DIAPH1, XIAP, LDLRAP1, CTSL, IL10, VEGFA, VIM, KCNA3, MMP3, FGF2, ESR2, PROS1, PKD1,
SHH, OFD1, DIO2, ITGB3, CDKN2A, HIF1A, SYK, PROC, APOA1, TTK, DMP1, CYP3A5, BSG, HAVCR2, SIGMAR1, SKI, MBL2, HMOX1, ENTPD1, BRAF, BDNF, FLG, MIR210, LIPH, UNC13B,
MASP2, TSG101, SFTPA1, ERCC6, TRG, ITGAL, EPM2A, GSK3A, LAT, GLO1, CASP9, BUB1B, RORC, CD40LG, IFNAR2, PADI2, LEPR, CD58, NDUFA1, MERTK, ADIPOQ, AURKB, GP9, ITGA2B, PDIA3,
CD3D, AP1S2, AIRE, IL2, CYP2D6, NCR1, TRPC3, IFRD1, F10, SOCS1, TK2, MRPS16, KCNH2, TERC, VWF, CD247, GNPTG, HR, GSTM1, ABCC4, EDEM1, BCR, ENG, TUFM, NCR2,
TAPBP, UPK3A, ATRX, ICAM1, CLEC7A, ADGRG1, HTT, TNFRSF4, XPC, CAV3, VAV1, IGF2, STK4, SPINK5, RIGI, BTK, TNFRSF13B, MEGF8, KRT14, BRCA1, NABP2, ROR2, ALCAM, HDC, SCN1A,
CSTB, BCS1L, ARHGAP35, B3GLCT, HESX1, H2AX, CDKN1A, MYH2, PLK1, CCDC40, BRIP1, MAGI2, HLA-G, ITGB2, HJV, SUN2, RS1, BCL2, RNF8, ERCC8, BBC3, TGFB1, PPARA, SLC6A5, SOX9,
PPARG, LIFR, ATP6V1H, ABL1, FKBP1B, FIGNL1, WNT5A, TRIM5, HLA-DQB1, LEP, BAG6, UQCRQ, WASL, TRD, PLSCR1, SLAMF7, AQP8, IL1A, TLR3, EFNA2, TERT, CCNF, TARDBP, CPB2, VDAC2,
POLH, LORICRIN, ISCU, ZMPSTE24, MLH1, NFE2L2, LMNA, SH2D1A, MCMBP, HNF1A, FANCM, CTNNA1, GP1BB, ELANE, TERF2IP, SNAI2, RRM2B, MPZ, CLN3, WAS, RHO, TLR2, ST8SIA4, NEO1, MSH2,
TIMP1, STIM1, ZDHHC17, YY1AP1, DOCK8, AGO4, GALC, CCNB1, INPP5D, ARHGAP1, HNF1B, PPP1R12A, IFNA1, HDAC1, ABCA12, ADSL, CLCN5, IFNAR1, PTEN, PRF1, USF1, BMPR2, ADA, CTSD, RAG2,
PRKCZ, ACD, IL2RG, SLC4A4, IL5, PRDM9, GATC, RRM2, OSBPL1A, CASR, CCDC6, CRABP2, GLP1R, CYP2C8, OPA1, INSR, GLI2, CDC25A, SNCA, TRPV4, ULK1, LEF1, SIAE, GATA1, PRKN,
ARPC2, PORCN, HGF, KMT2A, ATP8B1, FXN, PDLIM2, DDIT4, DMD, TGFB3, UGT1A4, PTPN6, APAF1, GP1BA, APP, NOS3, CHEK2, CLP1, DUSP4, VDR, ADCY5, WRN, PSEN1, NT5E, DBH,
CDH13, UIMC1, CYP7B1, GJB1, PLP1, RNF168, RHOA, LPL, CD3E, GCM1, BRCA2, PRPH, F12, CCR5, PTPRC, CES2, FOXP3, G6PC3, PCSK1, PPP2R2B, ETFB, CYP3A4, SNAP29, SLC52A3, F8,
LILRB1, CANX, TRIM37, CIITA, GLE1, CD4, HCN4, ASH2L, NPAS3, NAGPA, GCG, CYP2C19, BAD, BRK1, UBE2T, SPP1, SPDYC, TMPRSS6, STX11, THRA, DOK7, SOCS3, PROK1, RASGRP4, UCHL1,
SRY, SLC16A2, LAMTOR5, ALPL, EGFR, PSEN2, IL1B, PEX14, EPG5, PRKCQ, NOS2, CAV1, CRPPA, ORAI1, SDHD, GALT, NFU1, FAS, NOTCH3, DCN, IL17A, ANXA8, BACH1, ATM, MAP3K1,
IL6, RNF2, F5, KCNJ11, ADAMTS13, ALDOB, SMG8, RANBP9, ATP7B, NAT1, DHX16, LCAT, ST6GAL1, MT-ND4, NCR3, MADD, UMOD, CREM, GFM1, DDR1, WEE1, FANCL, CD19, IFNG, APOA5,
INS, ACVRL1, MTNR1B, NPR2, IL1RN, SNX2, MDM2, ENPP7, CYP4V2, CDKN2C, GJB2, AR, CLRN1, TINF2, FANCB, HYCC1, CYP2C9, CD47, ABCA1, THBS1, CDH1, SEC13, SLC30A10, MYB, IL2RB,
TP63, FZD4, HIPK2, CSF2RA, F9, DAG1, GJB6, TTN, FAAH, MICA, GP5, EEF1A1, COL3A1, ZEB2, SMARCB1, B4GALT7, TGM2, SLC7A7, MTHFR, CAPN10, MAPK14, HAX1, TJP1, HSF2, APOBEC3G,
CD2, NPHS2, GJB3, SLC6A4, TRAF3, CD3G, PMP22, CD40, TIRAP, ALPP, SEPTIN12, ERBB2, UBE2I, IGF2BP1, HDLC3, BOD1, RUNX1, HBEGF, RAD51, AHNAK, USH1G, TBX21, AKT1, TXNIP, IRS2,
MECP2, UGT1A10, RNASEH1, MAPK1, TNF, DRC1, TGFBR1, CFTR, NOD2, SLC12A3, NCK1, DKK1, GALNT3, HAMP, GFPT1, UGT8, ASIC3, CUL4B, PCNT, ALDH1A2, TP53, MCPH1, APOB, PINK1, CASP8AP2,
PTPN11, TFAP2A, LATS2, TG, SFRP1, F11, VAMP3, PNPLA2, GZMB, GSTM2, CLCN1, INO80, SELL, LIF, FGG, ARL13B, SMPD1, HNF4A, MECOM, BCL2A1, CASP8, BAX, DNM1L, FLT1, VDAC1,
MTOR, SLC34A3, MC1R, CYP2B6, CD28, SDHAF1, SGCB, COL5A1, ZCRB1, CEBPB, MUTYH, VPS45, NLRP7, SUN1, BST2, TAP1, TGFBR2, SPI1, FGFR3, NHLRC1, ERBB3, CXCL8, FOXO1, FUS, TSC2,
CHEK1, MAD2L1, FKTN

Set: defective
